amphetamine abuse
Homo sapiens, Alliance of Genome Resources disease annotations

A substance abuse that involves the recurring use of amphetamines despite negative consequences.

Identifier: DOID:670
Synonyms: amphetamine-related disorder; amphetamine-related disorders; amphetamine use disorder
Parent terms: is a substance abuse
Evidence codes: IAGP association of genotype and phenotype; IEA electronic annotation; IEP expression pattern

Associated genes (37):
- AKT1 (AKT serine/threonine kinase 1): implicated, IAGP PMID:15982448
- BDNF (brain derived neurotrophic factor): marker via orthology, IEA based on Bdnf (Rno)
- CARTPT (CART prepropeptide): marker via orthology, IEA based on Cartpt (Rno)
- CAT (catalase): marker via orthology, IEA based on Cat (Rno)
- CD4 (CD4 molecule): marker via orthology, IEA based on Cd4 (Rno)
- CD8A (CD8 subunit alpha): marker via orthology, IEA based on Cd8a (Rno)
- CFH (complement factor H): marker, IEP PMID:22871478 | marker via orthology, IEA based on Cfh (Rno)
- COMT (catechol-O-methyltransferase): implicated, IAGP PMID:15274053; IAGP PMID:17187009; IAGP PMID:21934638; 1 more
- CREB1 (cAMP responsive element binding protein 1): marker via orthology, IEA based on Creb1 (Rno)
- FOS (Fos proto-oncogene, AP-1 transcription factor subunit): marker via orthology, IEA based on Fos (Rno)
- FOSB (FosB proto-oncogene, AP-1 transcription factor subunit): marker via orthology, IEA based on Fosb (Rno)
- GABBR1 (gamma-aminobutyric acid type B receptor subunit 1): implicated, IAGP PMID:30143926
- GABRG2 (gamma-aminobutyric acid type A receptor subunit gamma2): implicated, IAGP PMID:14569258
- GAD1 (glutamate decarboxylase 1): implicated, IAGP PMID:27967329
- GAD2 (glutamate decarboxylase 2): implicated, IAGP PMID:27967329
- GDNF (glial cell derived neurotrophic factor): marker via orthology, IEA based on Gdnf (Rno)
- GRIA1 (glutamate ionotropic receptor AMPA type subunit 1): marker via orthology, IEA based on Gria1 (Rno)
- GRIA2 (glutamate ionotropic receptor AMPA type subunit 2): implicated via orthology, IEA based on Gria2 (Rno)
- GRM5 (glutamate metabotropic receptor 5): implicated via orthology, IEA based on Grm5 (Rno)
- HDAC8 (histone deacetylase 8): marker via orthology, IEA based on Hdac8 (Rno)
- IL6 (interleukin 6): marker via orthology, IEA based on Il6 (Rno)
- MAP3K15 (mitogen-activated protein kinase kinase kinase 15): implicated via orthology, IEA based on nsy-1 (Cel)
- MAP3K5 (mitogen-activated protein kinase kinase kinase 5): implicated via orthology, IEA based on nsy-1 (Cel)
- MAP3K6 (mitogen-activated protein kinase kinase kinase 6): implicated via orthology, IEA based on nsy-1 (Cel)
- MB (myoglobin): marker, IEP PMID:12935649
- NPY1R (neuropeptide Y receptor Y1): implicated, IAGP PMID:19566775
- NTRK2 (neurotrophic receptor tyrosine kinase 2): marker via orthology, IEA based on Ntrk2 (Rno)
- OXT (oxytocin/neurophysin I prepropeptide): marker via orthology, IEA based on Oxt (Rno)
- PDYN (prodynorphin): marker via orthology, IEA based on Pdyn (Rno) | implicated, IAGP PMID:16529859
- PRKACA (protein kinase cAMP-activated catalytic subunit alpha): marker via orthology, IEA based on Prkaca (Rno)
- SLC18A1 (solute carrier family 18 member A1): implicated via orthology, IEA based on cat-1 (Cel)
- SLC18A2 (solute carrier family 18 member A2): implicated via orthology, IEA based on cat-1 (Cel)
- SLC6A2 (solute carrier family 6 member 2): implicated via orthology, IEA based on dat-1 (Cel)
- SLC6A3 (solute carrier family 6 member 3): implicated via orthology, IEA based on dat-1 (Cel)
- SNCA (synuclein alpha): implicated via orthology, IEA based on Snca (Rno)
- TH (tyrosine hydroxylase): implicated via orthology, IEA based on cat-2 (Cel)
- TRPA1 (transient receptor potential cation channel subfamily A member 1): implicated via orthology, IEA based on Trpa1 (Rno)

Shown not to apply (1):
- AKT1 : not implicated, IAGP PMID:31654273
